# TG(22:5(4Z,7Z,10Z,13Z,16Z)/22:4(7Z,10Z,13Z,16Z)/20:4(8Z,11Z,14Z,17Z))

Organism: Homo sapiens
Source: Harmonizome dataset HMDB Metabolites of Enzymes
Set type: metabolite
Association: protein-metabolite associations by manual literature curation
Measurement: association by literature curation

Genes (34):
APOA1 APOA4 APOA5 APOB APOC3 APOE CD36 CEL CES1 CETP CPT1A CPT1B CPT2 DGAT1 DGAT2 LIPA LIPC LIPE LIPF LIPG LPL MGLL MOGAT1 MOGAT2 MOGAT3
MTTP P4HB PLB1 PNLIP PNLIPRP1 PNLIPRP2 PNPLA3 PNPLA4 SLC27A1

Link: http://www.hmdb.ca/metabolites/HMDB55080
